Organism: Caenorhabditis elegans
Source: Alliance of Genome Resources disease annotations
Evidence codes: IEA electronic annotation

Associated genes (2):
- gfat-1 (glutamine--fructose-6-phosphate transaminase (isomerizing)): implicated via orthology, IEA based on GFPT1 (Hsa), Gfpt1 (Mmu)
- gfat-2 (glutamine--fructose-6-phosphate transaminase (isomerizing)): implicated via orthology, IEA based on GFPT1 (Hsa), Gfpt1 (Mmu)

Disease: congenital myasthenic syndrome 12
A congenital myasthenic syndrome characterized by autosomal recessive inheritance of onset of proximal muscle weakness in the first decade that generally responds well to acetylcholinesterase inhibitor treatment that has material basis in homozygous or compound heterozygous mutation in the GFPT1 gene on chromosome 2p13.
Identifier: DOID:0110660
Synonyms: CMS12; CMSTA1; congenital myasthenia 12 with tubular aggregates; Myasthenic Syndrome, Congenital, with Tubular Aggregates 1
Parent terms: is a autosomal recessive disease; is a congenital myasthenic syndrome
